Phosphodiesterase 1A (PDE1A)
Therapeutic Target Database, literature-reported target

Gene: PDE1A
Synonyms: hCam-1; Cam-PDE 1A; Calcium/calmodulin-dependent 3',5'-cyclic nucleotide phosphodiesterase 1A; 61 kDa Cam-PDE
Class: Phosphoric diester hydrolase
EC number: EC 3.1.4.17
Function: Has a higher affinity for cGMP than for cAMP. Cyclic nucleotide phosphodiesterase with a dual-specificity for the second messengers cAMP and cGMP, which are key regulators of many important physiological processes.

Drugs by highest clinical status
Investigative: SCH51866 (inhibitor)
